# endoplasmic reticulum-Golgi intermediate compartment organization

Organism: Canis lupus familiaris
Source: Gene Ontology annotations
Aspect: biological process
Evidence codes: IEA electronic annotation

A process that is carried out at the cellular level which results in the assembly, arrangement of constituent parts, or disassembly of the endoplasmic reticulum (ER)-Golgi intermediate compartment.

Genes annotated directly (1):
- STX17 (syntaxin 17): involved in, IEA

Identifier: GO:0097111
Synonyms: endoplasmic reticulum-Golgi intermediate compartment organisation; ER-Golgi intermediate compartment organization; ERGIC organization
Parent terms: is a organelle organization
